GO term: early viral transcription
Species: Sus scrofa
Database: Gene Ontology annotations
Description: The first phase of viral transcription that occurs after entry of the virus into the host cell, but prior to viral genome replication. It involves the transcription of genes for non-structural proteins, and for lytic viruses, the early gene products are involved in establishing control over the host cell.
Identifier: GO:0019085
Parent terms: is a viral transcription
Aspect: biological process
Evidence codes: IEA electronic annotation

Genes annotated directly (2):
- CCNT2 (cyclin T2): involved in, IEA
- MON1B (MON1 homolog B, secretory trafficking associated): involved in, IEA
